# TORC2 signaling

Organism: Candida albicans SC5314
Source: Gene Ontology annotations
Aspect: biological process
Evidence codes: IBA biological aspect of ancestor; IEA electronic annotation

A series of intracellular molecular signals mediated by TORC2; TOR (rapamycin-insensitive companion of TOR) in complex with at least Rictor (regulatory-associated protein of TOR), or orthologs of, and other signaling components.

Genes annotated directly (3):
- CAALFM_C112430WA (uncharacterized protein): acts upstream of or within, IEA | involved in, IBA
- TSC11 (TORC2 complex subunit): acts upstream of or within, IEA | involved in, IBA
- TOR1 (phosphatidylinositol kinase-related protein kinase): involved in, IBA

Identifier: GO:0038203
Synonyms: TORC2 signal transduction
Parent terms: is a TOR signaling
